# Arthrogryposis-anterior horn cell disease syndrome

Organism: Homo sapiens
Source: Orphanet rare diseases and associated genes

A rare arthrogryposis syndrome characterized by the association of arthrogryposis multiplex congenita and a severe form of motor neuron disease with loss of anterior horn cells in the spinal cord. Patients present with fetal akinesia deformation sequence with multiple contractures and facial anomalies, such as low-set ears, hypoplastic jaw, and short neck, as well as hypotonia and respiratory insufficiency. Some patients may survive into childhood and show developmental delay, markedly decreased muscle bulk, dystonic and involuntary movements, ataxia, and poor speech.

Associated genes (1):
- GLE1 (GLE1 RNA export mediator): disease-causing germline mutation(s), PMID:18204449

Identifier: ORPHA:53696
Parent terms: is a Arthrogryposis multiplex congenita
